Relations of Homo sapiens ACTN3 in MSigDB transcription factor motif sets, through Pathway Commons

ACTN3 has its expression controlled by CEBPG; E2F1; GATA1; HNF4A; MEF2A; MYOD1; PAX2; PITX2; REL; RELA; REPIN1; TCF3; UBP1; ZEB1.